Organism: Homo sapiens
Source: MSigDB 2026.2.Hs, Human Phenotype Ontology

Members (93):
- ADK (adenosine kinase)
- AHCY (adenosylhomocysteinase)
- ALDOA (aldolase, fructose-bisphosphate A)
- APOB (apolipoprotein B)
- APOE (apolipoprotein E)
- ATP6AP1 (ATPase H+ transporting accessory protein 1)
- ATP7B (ATPase copper transporting beta)
- BAAT (bile acid-CoA:amino acid N-acyltransferase)
- BCAT2 (branched chain amino acid transaminase 2)
- COG7 (component of oligomeric golgi complex 7)
- CPT1A (carnitine palmitoyltransferase 1A)
- CPT2 (carnitine palmitoyltransferase 2)
- CYP7B1 (cytochrome P450 family 7 subfamily B member 1)
- DEF6 (DEF6 guanine nucleotide exchange factor)
- DHDDS (dehydrodolichyl diphosphate synthase subunit)
- DNAJC19 (DnaJ heat shock protein family (Hsp40) member C19)
- DOCK2 (dedicator of cytokinesis 2)
- DPYS (dihydropyrimidinase)
- EARS2 (glutamyl-tRNA synthetase 2, mitochondrial)
- FADD (Fas associated via death domain)
- GAA (alpha glucosidase)
- GALT (galactose-1-phosphate uridylyltransferase)
- HADHB (hydroxyacyl-CoA dehydrogenase trifunctional multienzyme complex subunit beta)
- HMGCL (3-hydroxy-3-methylglutaryl-CoA lyase)
- HMGCR (3-hydroxy-3-methylglutaryl-CoA reductase)
- HMGCS2 (3-hydroxy-3-methylglutaryl-CoA synthase 2)
- HMOX1 (heme oxygenase 1)
- IARS1 (isoleucyl-tRNA synthetase 1)
- IFT56 (intraflagellar transport 56)
- IL27RA (interleukin 27 receptor subunit alpha)
- KIF12 (kinesin family member 12)
- KLF1 (KLF transcription factor 1)
- LIPA (lipase A, lysosomal acid type)
- LMNA (lamin A/C)
- LYN (LYN proto-oncogene, Src family tyrosine kinase)
- LYRM4 (LYR motif containing 4)
- MARS1 (methionyl-tRNA synthetase 1)
- MPV17 (mitochondrial inner membrane protein MPV17)
- MRPL3 (mitochondrial ribosomal protein L3)
- MRPL44 (mitochondrial ribosomal protein L44)
- MRPS2 (mitochondrial ribosomal protein S2)
- MYO5B (myosin VB)
- NEK8 (NIMA related kinase 8)
- NFS1 (NFS1 cysteine desulfurase)
- NPHP3 (nephrocystin 3)
- NR1H4 (nuclear receptor subfamily 1 group H member 4)
- NSMCE2 (NSE2 SUMO ligase component of SMC5/6 complex)
- OCRL (OCRL inositol polyphosphate-5-phosphatase)
- OTC (ornithine transcarbamylase)
- PACSIN3 (protein kinase C and casein kinase substrate in neurons 3)
- PCK1 (phosphoenolpyruvate carboxykinase 1)
- PCK2 (phosphoenolpyruvate carboxykinase 2, mitochondrial)
- PEX1 (peroxisomal biogenesis factor 1)
- PEX14 (peroxisomal biogenesis factor 14)
- PEX2 (peroxisomal biogenesis factor 2)
- PGM1 (phosphoglucomutase 1)
- PIGL (phosphatidylinositol glycan anchor biosynthesis class L)
- PKHD1 (PKHD1 ciliary IPT domain containing fibrocystin/polyductin)
- POLD1 (DNA polymerase delta 1, catalytic subunit)
- POLG2 (DNA polymerase gamma 2, accessory subunit)
- PRKCD (protein kinase C delta)
- PSKH1 (protein serine kinase H1)
- PSMB9 (proteasome 20S subunit beta 9)
- RC3H1 (ring finger and CCCH-type domains 1)
- RRAGC (Ras related GTP binding C)
- RRM1 (ribonucleotide reductase catalytic subunit M1)
- SC5D (sterol-C5-desaturase)
- SCO1 (synthesis of cytochrome C oxidase 1)
- SEMA7A (semaphorin 7A (JohnMiltonHagen blood group))
- SLC22A5 (solute carrier family 22 member 5)
- SLC25A13 (solute carrier family 25 member 13)
- SLC2A2 (solute carrier family 2 member 2)
- SLC37A4 (solute carrier family 37 member 4)
- SLC51B (SLC51 subunit beta)
- SMPD1 (sphingomyelin phosphodiesterase 1)
- STAT2 (signal transducer and activator of transcription 2)
- SUCLG1 (succinate-CoA ligase GDP/ADP-forming subunit alpha)
- TANGO2 (transport and golgi organization 2 homolog)
- TKFC (triokinase and FMN cyclase)
- TMEM165 (transmembrane protein 165)
- TRMT10C (tRNA methyltransferase 10C, mitochondrial RNase P subunit)
- TRMU (tRNA mitochondrial 2-thiouridylase)
- TWNK (twinkle mtDNA helicase)
- UBR1 (ubiquitin protein ligase E3 component n-recognin 1)
- UQCRB (ubiquinol-cytochrome c reductase binding protein)
- USP53 (ubiquitin specific peptidase 53)
- VMA12 (vacuolar ATPase assembly factor VMA12)
- VPS13A (vacuolar protein sorting 13 homolog A)
- VPS33B (VPS33B late endosome and lysosome associated)
- VPS50 (VPS50 subunit of EARP/GARPII complex)
- WDR83OS (WD repeat domain 83 opposite strand)
- WRN (WRN RecQ like helicase)
- XK (X-linked Kx blood group antigen, Kell and VPS13A binding protein)

Gene set: HP_ELEVATED_CIRCULATING_ALANINE_AMINOTRANSFERASE_CONCENTRATION
Elevated circulating alanine aminotransferase concentration. An abnormally high concentration in the circulation of alanine aminotransferase (ALT). [PMID:18366115]
Exact source: HP:0031964
